Organism: Rattus norvegicus
Source: Rat Genome Database disease ontology annotations
Evidence codes: ISO sequence orthology

Genes annotated directly (1):
- Liph (lipase H): ISO from OMIM; ISO from ClinVar PMID:17333281

Disease: hypotrichosis 7
A hypotrichosis that has material basis in a autosomal recessive mutation of the LIPH gene on chromosome 3q27.2.
Identifier: DOID:0110704
Synonyms: alopecia universalis congenita, Mari type; Hypotrichosis, Localized, Autosomal Recessive, 2; HYPT7; LAH2; LIPH-RELATED CONDITION; total hypotrichosis, Mari type
Parent terms: is a autosomal recessive disease; is a hypotrichosis; is a alopecia
